pak1
Homo sapiens, Harmonizome dataset Phosphosite Textmining Biological Term Annotations

p21 protein (Cdc42/Rac)-activated kinase 1. This gene encodes a family member of serine/threonine p21-activating kinases, known as PAK proteins. These proteins are critical effectors that link RhoGTPases to cytoskeleton reorganization and nuclear signaling, and they serve as targets for the small GTP binding proteins Cdc42 and Rac. This specific family member regulates cell motility and morphology. Alternatively spliced transcript variants encoding different isoforms have been found for this gene. [provided by RefSeq, Apr 2010] (NCBI Entrez Gene Database, 5058)

Set type: biological term
Association: protein-biological term associations by occurrence of biological term in abstracts of publications describing phosphosite on protein
Measurement: association by text-mining

Genes (82):
BRAF, SPEN, FXR1, PARVA, GSK3B, DYNLL2, MAPK3, ARHGEF2, PRKAA1, STMN1, CTNNB1, PDPK1, ARHGEF7, MAPK14, ARAF, EGFR, AURKA, CRK, CALD1, CTBP1, MAP3K1, EZR, RAF1, PLA2G4A, DYNLL1,
CTTN, PAK2, TBCB, PAK6, AJUBA, MAPK1, MAP2K1, SNAI1, ARHGDIA, PPP1R14A, MYL9, MYH10, ARHGAP15, LIMK2, RDX, FLNA, SYN1, CAMK2A, PGAM1, BCL2, PAK1, PGM1, ITGB3BP, AKT1, ARPC1B,
PTK2, FOXO1, VIM, SRC, PLK1, PAK5, DSTN, MYL12B, VASP, ESR1, DAPP1, LIMK1, NET1, PXN, SRF, GNAZ, MORC2, FMR1, ILK, H3C1, KIF2C, GIT1, BAD, ELF3, PAK3,
PCBP1, STAT5A, MSN, CASP1, CFL1, PA2G4, PRKCZ
